GO term: progesterone receptor signaling pathway
Species: Rattus norvegicus
Database: Gene Ontology annotations
Description: A nuclear receptor-mediated signaling pathway initiated by a progesterone binding to an intracellular receptor of the nuclear receptor protein family, and ending with regulation of a downstream cellular process, e.g. transcription.
Identifier: GO:0050847
Synonyms: intracellular progesterone receptor signaling pathway; nuclear receptor-mediated progesterone signaling pathway; progesterone receptor signalling pathway
Parent terms: is a nuclear receptor-mediated steroid hormone signaling pathway
Aspect: biological process
Evidence codes: IBA biological aspect of ancestor; IDA direct assay; IEA electronic annotation; IMP mutant phenotype; ISO sequence orthology; ISS sequence or structural similarity

Genes annotated directly (8):
- Klf9 (KLF transcription factor 9): acts upstream of or within, ISO
- Src (SRC proto-oncogene, non-receptor tyrosine kinase): involved in, IMP PMID:21440892; IBA
- Ncoa1 (nuclear receptor coactivator 1): involved in, IEA; ISO
- Pgr (progesterone receptor): acts upstream of or within, ISO | involved in, ISO
- Wbp2 (WW domain binding protein 2): involved in, ISS; ISO
- Errfi1 (ERBB receptor feedback inhibitor 1): acts upstream of or within, ISO
- Hdac2 (histone deacetylase 2): acts upstream of positive effect, ISO
- Psmc3ip (PSMC3 interacting protein): involved in, IDA PMID:11739747

Genes annotated directly: involved in, ISO (6):
- Phb1 (prohibitin 1)
- Zdhhc7 (zDHHC palmitoyltransferase 7)
- Trerf1 (transcriptional regulating factor 1)
- Nedd4 (NEDD4 E3 ubiquitin protein ligase)
- Ubr5 (ubiquitin protein ligase E3 component n-recognin 5)
- Ube3a (ubiquitin protein ligase E3A)
